Organism: Mus musculus
Source: miEAA, miRBase Seed family mature

microRNAs (1):
mmu-miR-376a-3p

microRNA set: UCGUAGA
